Drug Resistant Epilepsy
Homo sapiens, Enrichr library DisGeNET

Set type: genes associated with a disease
Resource: https://www.disgenet.org

Genes (58):
ABCB1, ABCB6, ABCC1, ABCC2, ABCC5, ADK, AKT1, APOE, ARX, BCL2, BDNF, CASP1, CASP3, CBR1, CDKL5, CNN3, CYP2C18, CYP2C19, CYP2C9, CYP2D6, CYP3A4, EFHC1, GJA1, GLI3, GRIA3,
GRIN2A, GRM3, HSD17B10, KCNT1, KLHL1, LAMA2, MAP2, MARK2, MECP2, MIR301A, MTMR11, MTOR, MVP, NT5C, NTNG1, NTNG2, NTRK2, PDGFRB, PIGO, PIK3CA, PIK3CB, PIK3CD, PIK3CG, PLCB1, POLG,
SCN1A, SCN2A, SGK1, SLC2A1, SLC6A8, SYCE1L, SYNJ1, TBC1D9
